regulation of protein localization to nucleus (GO:1900180)
Caenorhabditis elegans, WormEnrichr library GO Biological Process AutoRIF Predicted zscore

Set type: genes predicted for the term from their co-expression with genes already linked to it

Genes (200):
mei-1 mbk-2 mbtr-1 trr-1 pqe-1 unc-71 drsh-1 hrpa-1 fcd-2 hel-1 cdc-5L mcd-1 npp-3 R09F10.3 C32D5.10 Y119C1A.1 lin-65 cdk-1 C41D11.3 act-2 rnr-1 phf-10 mys-1 nasp-2 rbr-2
brf-1 C50F2.2 kin-18 top-2 mes-4 mrg-1 hrpf-2 mig-5 ani-1 let-526 dnj-5 jhdm-1 cam-1 rgr-1 atm-1 rad-54.L2 pcmd-1 ztf-8 C50B6.3 ama-1 C49F5.6 icp-1 F10E9.3 tag-266 apc-1
pole-1 smgl-2 dpy-28 citk-2 xpo-1 capg-1 meg-3 F48A11.4 nrd-1 lin-53 srgp-1 cyb-1 athp-2 lin-54 mtm-3 R07E4.5 patr-1 picc-1 pcn-1 T07F8.4 coh-1 ddx-17 kle-2 hcp-6 gldr-2
dpff-1 ced-4 pola-1 sin-3 pbrm-1 rig-4 npp-21 gei-6 isw-1 citk-1 csb-1 gon-4 prp-8 dsh-2 nyn-2 ctf-4 rif-1.1 nfi-1 cfp-1 wapl-1 plk-1 apc-17 sftb-1 ubr-5 attf-2
F23D12.2 unc-40 ccep-97 T20F5.6 trcs-2 orc-4 sup-17 tres-1 F46B6.5 F12F6.1 kin-4 dscc-1 lag-1 efl-1 dpy-21 set-2 W05H9.2 usp-46 tftc-3 npp-10 hsr-9 ccr-4 aph-1 pig-1 otub-4
swsn-2.2 capg-2 smk-1 set-21 C08F8.3 sdc-1 lat-1 sur-2 ZK524.4 tba-1 zen-4 npp-8 lin-35 asd-1 jmjd-2 rsa-2 rme-6 ztf-18 cbp-1 him-1 pqn-65 scc-1 ced-9 swsn-7 tra-2
ergo-1 ulp-2 gid-1 scc-3 tim-1 meg-2 spr-5 apr-1 dut-1 emb-5 pqn-59 baz-2 smc-4 mcm-7 lex-1 sumv-1 cyk-4 eri-1 hmp-2 smc-3 panl-3 htz-1 lsd-1 ing-3 hira-1
tam-1 mcm-3 snpc-4 cdl-1 wnk-1 noca-1 swsn-4 mcm-2 lsy-12 mcm-4 let-418 wdr-5.1 gld-3 ints-7 dcap-2 supr-1 fzy-1 mes-1 bltp-2 tbp-1 aap-1 mcm-10 vab-1 gfl-1 tlk-1
